MET kinase-IN-2
Homo sapiens, Probes & Drugs

Targets (7):
- AXL (AXL receptor tyrosine kinase): biochemical pActivity 7.49
- FLT4 (fms related receptor tyrosine kinase 4): biochemical pActivity 6.94
- KDR (kinase insert domain receptor): biochemical pActivity 7.35
- MERTK (MER proto-oncogene, tyrosine kinase): biochemical pActivity 7.78
- MET (MET proto-oncogene, receptor tyrosine kinase): biochemical pActivity 8.13
- TEK (TEK receptor tyrosine kinase): biochemical pActivity 7.72
- TYRO3 (TYRO3 protein tyrosine kinase): biochemical pActivity 7.04
